# 3'-5' DNA/RNA helicase activity

Organism: Danio rerio
Source: Gene Ontology annotations
Aspect: molecular function
Evidence codes: IEA electronic annotation

Unwinding of a DNA/RNA duplex in the 3' to 5' direction, driven by ATP hydrolysis.

Genes annotated directly (1):
- dhx9 (DExH-box helicase 9): enables, IEA

Identifier: GO:0033679
Synonyms: 3' to 5' DNA/RNA helicase activity; ATP-dependent 3' to 5' DNA/RNA helicase activity; ATP-dependent 3'-5' DNA/RNA helicase activity
Parent terms: is a DNA/RNA helicase activity
